Gene set: Goodman syndrome
Species: Homo sapiens
Database: Enrichr library Rare Diseases GeneRIF ARCHS4 Predictions
Set type: genes associated with a disease
Resource: https://www.ncbi.nlm.nih.gov/gene/about-generif

Genes (200):
MYO9B, NCF2, PRPF8, EHBP1L1, MCM3AP, ANXA11, MBNL1, NOP9, VASP, CCAR2, TOPBP1, MED25, INCENP, DCAF15, ZNF865, LMNB1, KHSRP, UBR4, REXO1, DIAPH1, ARHGAP30, NBEAL2, GNAI2, MGAT1, PACSIN2,
ARHGAP45, CNOT1, CCDC71, MAPKAPK2, HIRA, IRF5, HNRNPL, CAPZB, THEMIS2, TRAF3, PCNX3, NDOR1, TEP1, PRKCD, MAN2B1, RPS6KA1, XPO6, OGFR, GPSM3, DOCK2, FERMT3, ZNF710, USP19, PILRA, PRRC2A,
SMAP2, HDAC1, NOTCH2, HTT, PPP1R18, HLA-A, TYK2, LYN, OSCAR, MYO1G, ACTR2, FAM120A, UBE3C, PTPN1, NUP205, GRK2, AP5B1, STK40, HCLS1, ANKRD52, PIK3CD, TGFB1, GATAD2A, CSNK1G2, DHX34,
UNC93B1, ADAR, NCKAP1L, TRRAP, EIF4G1, PHRF1, SF1, PPP6R1, HCK, DIDO1, ARHGEF2, PRMT2IP, PTBP1, PIP5K1A, POM121, STAT6, ELL, KLF13, ISY1-RAB43, NOP14, NADK, IL17RA, PLEKHO2, UPF1, ACIN1,
SP1, PTPN6, NPLOC4, WDR1, SEPTIN9, DNM2, FLNA, BLTP2, ILF3, EHD1, U2AF2, ZDHHC5, NUP153, TAF5L, TLN1, ARAP1, STXBP2, HUWE1, TRAPPC10, MAP3K3, SHKBP1, ADCY7, SEC16A, PBX2, HNRNPUL1,
SUPT6H, ZNF592, LCP1, DENND4B, UBTF, GRK6, MKI67, BRD2, CORO1A, ANAPC2, SLC6A6, CHPF2, ABCC1, MCL1, LAPTM5, AKNA, SRRM2, TNFRSF1B, GMIP, XAB2, ACTR3, SART1, MBD2, NLRC5, HLA-B,
CSK, GCN1, TRIP12, CPSF7, GAK, MYH9, KDM5C, MARK2, ELF4, HCFC1, CMTR1, FLII, WDR81, MSN, COTL1, SMCR8, MAML1, SBNO2, SRCAP, CYTH1, TRIM25, RNF169, SPI1, RAVER1, TCIRG1,
FBRS, SH3BP1, IGF2R, MTA2, PI4K2B, CDC42SE1, FMNL1, PIK3R5, SZRD1, NOD2, KDM2A, CHST11, ARHGEF1, PLEKHO1, HNRNPU, DHX37, NFKB2, RAB35, RAPGEF1, POLR2A, NUP210, TNIP1, IL10RA, SMG5, CNOT3
